Organism: Homo sapiens
Source: Enrichr library ARCHS4 TFs Coexp
Set type: genes whose expression correlates most with the named gene across public RNA-seq samples
Resource: http://amp.pharm.mssm.edu/archs4

Genes (299):
GPRC5B NES KNDC1 YWHAG SRGAP3 NLGN2 RAB6B CDH2 FZD3 PXDNL MAPK8IP3 ASPNAT RIMS3 DCLK2 CLVS2 ELMOD1 SYP APBB1 KIAA0513 BASP1 SKI SHF KAZN SLC22A17 ELAVL3
TMEFF1 CEND1 SLC17A7 SYN1 KIF5A WASF3 PRR36 MCF2L SLC6A7 LRRC4B CBLN3 BRSK2 THRA MATCAP1 MAPRE3 JPH3 NDN FAM171A1 ADGRL1 KIF1B GALNT17 MAPK8IP1 DPYSL4 CNTFR TMEM151B
ARHGEF25 SCRN1 APLP1 ZBTB18 SYNGR1 TRIM67 SEPTIN3 SPTBN4 TRIM2 TENM3 MGAT3 ADAM11 KLC2 IRX1 CDON CADM4 CASKIN1 SCAMP5 NTRK2 SYT2 OPCML LMTK3 ADCY1 RAB11FIP3 GRIK5
SPTAN1 FEZ1 RBFOX3 CTNNA2 DNAJC6 AUTS2 CLIP2 B4GAT1 AGAP1 TMEM178A PSD3 CELSR2 PPFIA3 TRIB2 MYEF2 GRIA1 SLC12A5 BOC FAM171A2 CADM3 IGLON5 PPP2R5B RAB3A DNM1 ATP9A
MARCKSL1 CBLN1 NYAP1 VAMP2 NEFL DTX3 BSN MAP6 ATP1A2 NXPH3 ATN1 KBTBD11 NCDN GABRD MAPK8IP2 SDC3 CERS1 KCNQ2 CACNA1G CTNND2 RUNDC3A VIM MTCL2 AGPAT4 MEGF8
PTPRD MAP1A TMEM59L DLG4 APBA2 GNB1 SOX1 MTSS2 SRCIN1 CAMK2B HPCAL4 CPLX2 NISCH VANGL2 JPH4 KIF3C MTCL1 ADGRB2 GRIN1 SAMD14 SDK1 TTBK1 PPFIA4 REEP2 CRTC1
DPYSL5 SNAP91 SIX3 GDF10 TCAF1 NDFIP1 CRB2 SNCB ARNT2 DDR1 ATP1A3 SSBP3 PIP4K2B SCN2B GRIN2C NPTX1 NAP1L2 PAFAH1B1 DIRAS1 STXBP1 PHYHIP CDH22 SEZ6L2 KCNJ9 FAM131B
CDH4 ITSN1 SEPTIN5 SLC8A2 WSCD1 ATP2B2 DCLK1 KLC1 STOX2 PRRT2 CACNG7 LLGL1 CA11 NSG2 KCNC1 PRR35 B4GALNT4 BRSK1 TSPAN11 MAP2 FAT2 PTN QKI ARK2C GAS7
CPLX1 KCTD2 NPAS3 GABRA6 CTXN1 GDI1 ARHGAP21 TIAM1 KIF5C DENND2A RCOR2 TPPP CALM3 POU3F3 SULT4A1 FAM168A TNIK GPR162 ARVCF CELF3 NACAD PTPRA SEPTIN4 KCNK9 FAIM2
ABI2 KIF1A APP CNIH2 TSPYL4 ADAM22 CORO2B SLC6A17 DIRAS2 PLEKHG5 CDH20 SV2A C14orf132 ENO2 ATP1B2 SNAP25 MTURN DYNLL2 TUBB2B GRM4 IQSEC3 NDRG4 APC2 EPB41L1 PEG10
DOC2B ZNF423 EVI5L NRXN2 CLIP3 STX1B DUSP8 CLSTN1 MDGA1 COL1A2 PCDHGB6 MAP4K4 PKD1 SYT11 TUBB4A DAB2IP B3GAT1 DNAJB2 NCAM1 IGFBP2 MAPT SHC3 TCEAL3 RP5-1187M17.10 HABP4
GABBR1 TMEM132C NMNAT2 PACSIN1 GTF2IP1 DPYSL3 LRRC55 GNAO1 FAM219A SORCS2 PALM NAPB CNTNAP1 CAMKK2 SBK1 PDZD4 PTPRS CLSTN3 ABAT SRRM3 RP3-403A15.5 STMN3 PSD2 IL17RD

Gene list: ZIC1 human tf ARCHS4 coexpression
